GO term: helicase activity
Species: Candida parapsilosis CDC317
Database: Gene Ontology annotations
Description: Catalysis of the reaction: ATP + H2O = ADP + phosphate, to drive the unwinding of a DNA or RNA helix.
Identifier: GO:0004386
Synonyms: ATP-dependent helicase activity
Parent terms: is a nucleic acid conformation isomerase activity; is a catalytic activity, acting on a nucleic acid; is a ATP-dependent activity
Child terms with annotated genes: DNA helicase activity (9); RNA helicase activity (6); DNA/RNA helicase activity (4)
Aspect: molecular function
Evidence codes: IEA electronic annotation

Genes annotated directly: enables, IEA (8):
CPAR2_208840, SEN1, RAD3, SGS1, NAM7, CPAR2_213880, CPAR2_204820, DNA2

Further genes annotated to more specific terms (10):
CDC47 CDC54 CPAR2_405390 CPAR2_405610 CPAR2_703690 HMI1 MCM6 MPH1 PIF1 SKI2
